iModulon: YmfT iModulon
Species: Escherichia coli K-12 MG1655
Database: iModulonDB, dataset precise1k
Regulator: YmfT
Function: e14 prophage regulator activated by DNA damage
Category: Uncharacterized
Method: independent component analysis of an RNA expression compendium
Expression variance explained: 0.10%

Member genes:
- fur (b0683): DNA-binding transcriptional dual regulator Fur [Transcription]
- sulA (b0958): cell division inhibitor SulA [Cell cycle control, cell division, chromosome partitioning]
- intE (b1140): e14 prophage; putative integrase [Replication, recombination and repair]
- xisE (b1141): e14 prophage; putative excisionase [Function unknown]
- ymfH (b1142): e14 prophage; protein YmfH
- ymfJ (b1144): e14 prophage; protein YmfJ
- ymfT (b1146): e14 prophage; putative DNA-binding transcriptional regulator YmfT [Transcription]
- ymfL (b1147): e14 prophage; uncharacterized protein YmfL
- ymfM (b1148): e14 prophage; protein YmfM
- ymfN (b1149): e14 prophage; chimeric replication protein/phage terminase YmfN [Transcription]
- ymfR (b1150): IPR020297 domain-containing protein YmfR
- beeE (b1151): e14 prophage; putative protein BeeE [Function unknown]
- jayE (b1152): e14 prophage; putative protein JayE [Function unknown]
- ymfQ (b1153): e14 prophage; conserved protein YmfQ [Function unknown]
- icdC (b4519): protein IcdC [Energy production and conversion]
